cytoplasmic side of late endosome membrane
Canis lupus familiaris, Gene Ontology annotations

The leaflet of the late endosome membrane that faces the cytoplasm, including any protein embedded in, attached to, or peripherally associated with it.

Identifier: GO:0098560
Synonyms: external leaflet of late endosome membrane; external side of late endosome membrane
Parent terms: is a cytoplasmic side of endosome membrane; part of late endosome membrane
Aspect: cellular component
Evidence codes: IBA biological aspect of ancestor; IEA electronic annotation

Genes annotated directly (3):
- CDIP1 (cell death inducing p53 target 1): is active in, IBA | located in, IEA
- LITAF (lipopolysaccharide induced TNF factor): located in, IEA
- LITAFD (LITAF domain containing): is active in, IBA | located in, IEA
